Organism: Homo sapiens
Source: miEAA, miRPathDB GO Biological process mature

microRNAs (24):
hsa-let-7f-2-3p, hsa-miR-1185-1-3p, hsa-miR-1185-2-3p, hsa-miR-125a-5p, hsa-miR-125b-5p, hsa-miR-126-3p, hsa-miR-153-3p, hsa-miR-181b-5p, hsa-miR-182-5p, hsa-miR-199a-3p, hsa-miR-200b-3p, hsa-miR-200c-3p, hsa-miR-203a-3p, hsa-miR-22-3p, hsa-miR-30c-5p, hsa-miR-339-3p, hsa-miR-34a-5p, hsa-miR-425-3p, hsa-miR-429, hsa-miR-4761-3p, hsa-miR-5003-5p, hsa-miR-518c-3p, hsa-miR-6074, hsa-miR-9-3p

microRNA set: cellular carbohydrate metabolic process
